Organism: Mus musculus
Source: miEAA, GO Annotations indirect mature

microRNAs (1):
- mmu-miR-1a-3p

microRNA set: negative regulation of collecting lymphatic vessel constriction (GO:1903815)
